Gene set: PC(18:3(9Z,12Z,15Z)/20:5(5Z,8Z,11Z,14Z,17Z))
Species: Homo sapiens
Database: Harmonizome dataset HMDB Metabolites of Enzymes
Link: http://www.hmdb.ca/metabolites/HMDB08215
Set type: metabolite
Association: protein-metabolite associations by manual literature curation
Measurement: association by literature curation

Genes (77):
- ABCB4 (ATP binding cassette subfamily B member 4)
- APOA5 (apolipoprotein A5)
- ARFGAP1 (ARF GTPase activating protein 1)
- ATP10A (ATPase phospholipid transporting 10A (putative))
- ATP10B (ATPase phospholipid transporting 10B (putative))
- ATP10D (ATPase phospholipid transporting 10D (putative))
- ATP11A (ATPase phospholipid transporting 11A)
- ATP11B (ATPase phospholipid transporting 11B (putative))
- ATP11C (ATPase phospholipid transporting 11C (ATP11C blood group))
- ATP8A1 (ATPase phospholipid transporting 8A1)
- ATP8A2 (ATPase phospholipid transporting 8A2)
- ATP8B1 (ATPase phospholipid transporting 8B1)
- ATP8B2 (ATPase phospholipid transporting 8B2)
- ATP8B3 (ATPase phospholipid transporting 8B3)
- ATP8B4 (ATPase phospholipid transporting 8B4 (putative))
- ATP9A (ATPase phospholipid transporting 9A)
- BDH1 (3-hydroxybutyrate dehydrogenase 1)
- CEPT1 (choline/ethanolamine phosphotransferase 1)
- CHKA (choline kinase alpha)
- CHPT1 (choline phosphotransferase 1)
- CLC (Charcot-Leyden crystal galectin)
- LCAT (lecithin-cholesterol acyltransferase)
- LPCAT1 (lysophosphatidylcholine acyltransferase 1)
- LPCAT2 (lysophosphatidylcholine acyltransferase 2)
- LPCAT3 (lysophosphatidylcholine acyltransferase 3)
- LRAT (lecithin retinol acyltransferase)
- LYPLA1 (lysophospholipase 1)
- LYPLA2 (lysophospholipase 2)
- MOGAT2 (monoacylglycerol O-acyltransferase 2)
- PCTP (phosphatidylcholine transfer protein)
- PCYT1A (phosphate cytidylyltransferase 1A, choline)
- PCYT1B (phosphate cytidylyltransferase 1B, choline)
- PEBP1 (phosphatidylethanolamine binding protein 1)
- PEBP4 (phosphatidylethanolamine binding protein 4)
- PEMT (phosphatidylethanolamine N-methyltransferase)
- PITPNA (phosphatidylinositol transfer protein alpha)
- PITPNB (phosphatidylinositol transfer protein beta)
- PITPNM1 (phosphatidylinositol transfer protein membrane associated 1)
- PITPNM2 (phosphatidylinositol transfer protein membrane associated 2)
- PITPNM3 (PITPNM family member 3)
- PLA2G10 (phospholipase A2 group X)
- PLA2G12A (phospholipase A2 group XIIA)
- PLA2G12B (phospholipase A2 group XIIB)
- PLA2G15 (phospholipase A2 group XV)
- PLA2G1B (phospholipase A2 group IB)
- PLA2G2A (phospholipase A2 group IIA)
- PLA2G2C (phospholipase A2 group IIC)
- PLA2G2D (phospholipase A2 group IID)
- PLA2G2E (phospholipase A2 group IIE)
- PLA2G2F (phospholipase A2 group IIF)
- PLA2G3 (phospholipase A2 group III)
- PLA2G4A (phospholipase A2 group IVA)
- PLA2G4B (phospholipase A2 group IVB)
- PLA2G4C (phospholipase A2 group IVC)
- PLA2G4D (phospholipase A2 group IVD)
- PLA2G4E (phospholipase A2 group IVE)
- PLA2G4F (phospholipase A2 group IVF)
- PLA2G5 (phospholipase A2 group V)
- PLA2G6 (phospholipase A2 group VI)
- PLB1 (phospholipase B1)
- PLCD3 (phospholipase C delta 3)
- PLD1 (phospholipase D1)
- PLD2 (phospholipase D2)
- PLD3 (phospholipase D family member 3)
- PLD4 (phospholipase D family member 4)
- PLD6 (phospholipase D family member 6)
- PLSCR1 (phospholipid scramblase 1)
- PLSCR2 (phospholipid scramblase 2)
- PLSCR3 (phospholipid scramblase 3)
- PLSCR4 (phospholipid scramblase 4)
- PLSCR5 (phospholipid scramblase family member 5)
- PLTP (phospholipid transfer protein)
- PNPLA6 (patatin like domain 6, lysophospholipase)
- PTDSS1 (phosphatidylserine synthase 1)
- SCGB1A1 (secretoglobin family 1A member 1)
- SGMS1 (sphingomyelin synthase 1)
- SGMS2 (sphingomyelin synthase 2)
